JDP2 (Jun dimerization protein 2)
Homo sapiens, ChEA3 tissue library, endocrine glands

Content: genes co-expressed with the factor in samples of this tissue

Co-expressed genes (300):
SCARF2, PAIP1, PRMT7, BIN1, PLSCR1, TLNRD1, TSPO, NRDC, MED15, TMEM256-PLSCR3, MAN2B2, OLA1, GRAMD1A, NCOA5, SFXN3, THEM6, CCDC137, C11orf24, TRAF7, FBXW5, FKBP9, SMARCD2, COPZ2, PHLDB1, ANXA6,
ZNF512B, ZBTB46, PFKL, PRF1, TNFRSF1A, ARHGDIA, LOXL1, NSMCE3, EPS8L2, TINAGL1, G6PD, EPDR1, C8orf82, PSKH1, MIER2, TEDC1, SH3RF3, MYBBP1A, AKT1, OGFR, LIMD2, EEF1D, PEAR1, GSDMD, VANGL1,
NACC2, MAF1, PLSCR4, ESS2, BRMS1, ALKBH5, RABL6, PHC2, CHST7, ADRA1B, LRRC20, CHST14, TAF10, ATP10A, RNPEP, ZDHHC16, C1RL, LIMK2, PTPN5, COL27A1, LGALS9, HGH1, BOK, COL16A1, MARVELD1,
RP11-87C12.2, TSPAN4, NDST1, PITPNB, SH3BP4, PCDHB4, MXD4, DTNBP1, GLYAT, CAPRIN1, SIRPA, RNF208, NXN, RP11-157L3.11, FANCF, IGFBP4, NIPAL2, TUFM, NBL1, PYGB, EFEMP2, TIMD4, MAPKAP1, MKNK2, SETD1A,
TMEM250, TRIM31, MVP, HNRNPUP1, NIBAN2, SPAG11B, RPS11P1, EFHD1, RP11-428O23.1, CH17-8C20.4, OR1N2, NOS3, SUMO2P3, TCF21, EPAS1, NPDC1, REXO4, COL18A1, RP11-718B12.1, RP11-104C4.6, NOS2, SKI, WDR81, DNASE1L1, CHST3,
RBMXP2, CAPN1, LTBR, TTC7A, CDC42P6, MAP4, DAG1, KLHL4, AC011530.4, AC011380.8, TUBGCP2, PTPN6, PLAAT4, KRT86, PARVB, CHCHD2P9, ERCC2, TM4SF18, IMPDH2, DEAF1, LGALS9C, ABHD16B, UNC93B1, RCN3, SLC38A10,
PTGES2, DCN, CRTAP, HGS, RP11-58K22.2, SDF4, SFR1, DNAJC11, EDF1, RP11-669B18.1, STAT5A, ANXA11, GEMIN8P4, CHRDL2, PTDSS2, NPM1P27, CTTN, TNIP2, RASSF7, AC009299.4, PSAT1, C1R, CDNF, HSPG2, KMT5B,
SCARA3, CTBP1, AC092610.12, TNK2, NHLRC3, PTTG1IP, SORBS3, ADAMTSL1, SPATA20, AGAP3, SSNA1, NLRP3, DNAJC17, ADAMTS15, C1QA, APOBEC3F, BMS1P17, ADGRA2, TMEM35A, TSEN15, DEXI, RBFA, COL4A2, CENPB, SNPH,
DNAAF5, CSK, CDK16, MEAF6, HS6ST1, CTSZ, KCNC4, CTD-2290C23.1, HEBP2, TKT, ZNF853, RPUSD1, RBM26, TBC1D9B, FBLN5, NCOR2, GPX1P2, FOXO6, SSC5D, RBCK1, CIMIP2C, DYNC2I2, TBCB, DPYSL2, PIK3R2,
RP11-763B22.3, IFI27, TMEM129, RP11-378G13.2, CSNK1G2, MOXD1, TGFBR2, SPATA2P1, ZNF784, TAGLN, ZFYVE19, RPL29, EIF3B, TCOF1, RNF187, PPP1R14B, NOTCH1, VHL, LRP1, DOT1L, CTIF, TUSC1, PDGFRB, PARVA, WFS1,
ZDHHC8, CRYAB, VARS1, PLEC, C1QTNF1, SHMT2, SRP72, ABLIM1, OR2W3, GLUD1, RXRA, KDELR1, KDM4D, RTL6, PIP4K2B, CAV1, SS18, PPP2R5A, TBC1D2B, MVB12B, CD14, ENG, MEN1, IKBKG, TLN1,
RXFP1, PIK3C2B, CAMKK2, FLII, RPL8, PDXK, EPRS1, TOR4A, KLHL22, CRNKL1, GPAA1, SARS1, CAV2, MGP, PCBP1, SSTR5, LAYN, RP11-15J10.8, ZNF598, CBS, AC005077.14, CKAP4, LRRC45, CTD-2568A17.1, NT5DC2
